# GAAGGCC

Organism: Homo sapiens
Source: miEAA, miRBase Seed family mature

microRNAs (1):
- hsa-miR-4493
